EMSY (Homo sapiens): relations recorded in curated interaction databases

EMSY interacts with AIDA (IntAct/BioGRID) [PMID 32296183]; AKAP8 (BioGRID) [PMID 26841866]; AKT1 (BioGRID) [PMID 22315412]; APEX1 (BioGRID) [PMID 28986522]; AR (IntAct/BioGRID) [PMID 33640491]; ASF1A (BioGRID) [PMID 34079125]; ASH2L (IntAct/BioGRID) [PMID 19131338, 34079125]; BCAS2 (BioGRID) [PMID 26841866]; BCOR (IntAct/BioGRID) [PMID 27505670]; BRCA1 (IntAct/BioGRID) [PMID 29656893]; BRCA2 (BioGRID) [PMID 14651845]; BRD8 (BioGRID) [PMID 24981860]; CAMK2A (BioGRID) [PMID 33961781]; CARM1 (BioGRID) [PMID 35831314]; CBX1 (IntAct/DIP/BioGRID) [PMID 14651845, 15947784, 16615912]; CCAR2 (IntAct/BioGRID) [PMID 19131338]; CHD9 (BioGRID) [PMID 26841866]; CLVS2 (IntAct/BioGRID) [PMID 32296183]; CSNK2A2 (IntAct/BioGRID) [PMID 26496610]; DDIT3 (IntAct/BioGRID) [PMID 25416956, 32296183]; DDIT4L (IntAct) [PMID 32296183]; DISC1 (IntAct/BioGRID) [PMID 32296183]; DYNLT1 (BioGRID) [PMID 26638075, 28718761]; E2F1 (IntAct/BioGRID) [PMID 35140242]; ELF1 (IntAct/BioGRID) [PMID 35140242].
EMSY interacts with ELF2 (IntAct/BioGRID) [PMID 35140242]; ELF4 (IntAct/BioGRID) [PMID 35140242]; ELK3 (IntAct/BioGRID) [PMID 35140242]; ERG (IntAct/BioGRID) [PMID 35140242]; ESR1 (IntAct/BioGRID) [PMID 31527615]; ETS1 (IntAct/BioGRID) [PMID 35140242]; FBLIM1 (BioGRID) [PMID 33961781]; FEV (IntAct/BioGRID) [PMID 35140242]; FHL2 (BioGRID) [PMID 33961781]; FOXJ2 (IntAct/BioGRID) [PMID 25609649]; FOXK2 (IntAct/BioGRID) [PMID 25609649]; GATAD1 (IntAct/BioGRID) [PMID 20850016, 24981860, 26496610, 26841866, 33961781]; GET3 (IntAct/BioGRID) [PMID 32296183]; GOLGA6L2 (BioGRID) [PMID 33961781]; GUSBP5 (BioGRID) [PMID 33961781]; H1-5 (IntAct/BioGRID) [PMID 30021884]; H2AZ1 (BioGRID) [PMID 35271311]; H3-3A (BioGRID) [PMID 36089195]; H3-3B (BioGRID) [PMID 36089195]; H3-4 (BioGRID) [PMID 20850016]; H4C1 (BioGRID) [PMID 30804502]; H4C11 (BioGRID) [PMID 30804502]; H4C12 (BioGRID) [PMID 30804502]; H4C13 (BioGRID) [PMID 30804502]; H4C14 (BioGRID) [PMID 30804502].
EMSY interacts with H4C15 (BioGRID) [PMID 30804502]; H4C16 (BioGRID) [PMID 30804502]; H4C2 (BioGRID) [PMID 30804502]; H4C3 (BioGRID) [PMID 30804502]; H4C4 (BioGRID) [PMID 30804502]; H4C5 (BioGRID) [PMID 30804502]; H4C6 (BioGRID) [PMID 30804502]; H4C8 (BioGRID) [PMID 30804502]; H4C9 (BioGRID) [PMID 30804502]; HDAC1 (IntAct/BioGRID) [PMID 23752268, 26496610, 26841866, 28514442, 33961781]; HDAC2 (IntAct/BioGRID) [PMID 23752268, 24981860, 26841866]; HNF4A (IntAct/BioGRID) [PMID 35140242]; HNRNPM (BioGRID) [PMID 26841866]; HSPA1A (BioGRID) [PMID 32687490]; HSPA1B (BioGRID) [PMID 32687490]; HSPA2 (BioGRID) [PMID 33961781]; HSPA7 (BioGRID) [PMID 32687490]; KDM5A (IntAct/BioGRID) [PMID 24981860, 26841866]; KIF20A (BioGRID) [PMID 31586073]; KIF7 (IntAct/BioGRID) [PMID 26496610]; KLF12 (IntAct/BioGRID) [PMID 35140242]; KLF15 (IntAct/BioGRID) [PMID 35140242]; KLF16 (IntAct/BioGRID) [PMID 35140242]; KLF3 (IntAct/BioGRID) [PMID 35140242]; KLF6 (IntAct/BioGRID) [PMID 35140242].
EMSY interacts with KLF8 (IntAct/BioGRID) [PMID 35140242]; KLF9 (IntAct/BioGRID) [PMID 35140242]; KRT18 (BioGRID) [PMID 26841866]; LIN28A (IntAct) [PMID 34816099]; LIX1 (IntAct/BioGRID) [PMID 32296183]; MBD6 (BioGRID) [PMID 36180891]; MDC1 (IntAct/BioGRID) [PMID 29656893]; MORF4L1 (IntAct/BioGRID) [PMID 24981860, 26186194, 26841866, 28514442, 33961781]; MORF4L2 (BioGRID) [PMID 24981860, 26841866]; MOV10 (BioGRID) [PMID 22658674]; MRFAP1 (BioGRID) [PMID 24981860]; MRGBP (BioGRID) [PMID 24981860]; MYB (IntAct/BioGRID) [PMID 35140242]; MYC (IntAct/BioGRID) [PMID 30415952, 35140242]; NAA40 (BioGRID) [PMID 33916271]; NCAPH2 (IntAct/BioGRID) [PMID 28514442, 33961781]; NEK4 (IntAct/BioGRID) [PMID 25798074]; NFIX (IntAct/BioGRID) [PMID 35140242]; NFYC (IntAct/BioGRID) [PMID 35140242]; NR2C2 (BioGRID) [PMID 30463901]; NUCKS1 (BioGRID) [PMID 35271311]; NUP214 (BioGRID) [PMID 26841866]; NUP43 (BioGRID) [PMID 26912792, 37689310]; NUP88 (BioGRID) [PMID 26841866]; NUP98 (BioGRID) [PMID 26841866].
EMSY interacts with NXF1 (BioGRID) [PMID 22658674]; PALB2 (BioGRID) [PMID 24981860]; PHC3 (BioGRID) [PMID 26841866]; PHF12 (IntAct/BioGRID) [PMID 24981860, 26496610, 26841866]; PML (BioGRID) [PMID 34795231]; POLR1E (BioGRID) [PMID 34079125]; PPP1CC (BioGRID) [PMID 30344098]; PRPS2 (BioGRID) [PMID 33961781]; PSMA1 (IntAct/BioGRID) [PMID 32296183]; QSER1 (BioGRID) [PMID 26841866]; RBBP4 (BioGRID) [PMID 33961781]; RBBP5 (IntAct/BioGRID) [PMID 19131338]; RBBP7 (BioGRID) [PMID 24981860, 26841866, 33961781]; RTEL1 (BioGRID) [PMID 26496610]; SIN3B (IntAct/BioGRID) [PMID 24981860, 26496610, 26841866, 33961781]; SLX4 (BioGRID) [PMID 37071664]; SMARCB1 (IntAct) [PMID 30108113]; SNRNP40 (BioGRID) [PMID 37689310]; SNRPA1 (BioGRID) [PMID 26841866]; SON (BioGRID) [PMID 26841866]; SWSAP1 (IntAct) [PMID 31665741]; TADA2A (BioGRID) [PMID 20508642]; TCTE1 (IntAct) [PMID 26638075]; TERF2IP (BioGRID) [PMID 34079125]; TIPARP (BioGRID) [PMID 35439318].
EMSY interacts with TLE3 (BioGRID) [PMID 37689310]; TMEM171 (IntAct/BioGRID) [PMID 26186194, 28514442, 33961781]; TP53BP1 (IntAct/BioGRID) [PMID 29656893]; TRIM26 (IntAct/BioGRID) [PMID 26496610]; TRIM28 (BioGRID) [PMID 36129980]; UBE2O (BioGRID) [PMID 36273042]; VIRMA (BioGRID) [PMID 29507755]; XRCC6 (BioGRID) [PMID 30585729]; YY1 (IntAct/BioGRID) [PMID 35140242]; ZMYND11 (BioGRID) [PMID 14651845]; ZMYND8 (BioGRID) [PMID 25593309]; ZNF131 (BioGRID) [PMID 26841866]; ZNF281 (BioGRID) [PMID 26841866]; ZNF335 (IntAct/BioGRID) [PMID 19131338]; ZNF646 (IntAct/BioGRID) [PMID 25416956].
EMSY is in a complex with CCAR2 (CORUM) [PMID 19131338]; ZNF335 (CORUM) [PMID 19131338].